Organism: Homo sapiens
Source: Enrichr library PFOCR Pathways 2023
Set type: genes read from a pathway figure of a published paper
Resource: https://pfocr.wikipathways.org/

Genes (9):
- BAX (BCL2 associated X, apoptosis regulator)
- CCN2 (cellular communication network factor 2)
- GRHL2 (grainyhead like transcription factor 2)
- SMAD2 (SMAD family member 2)
- SMAD3 (SMAD family member 3)
- SMAD4 (SMAD family member 4)
- TF (transferrin)
- TRF
- ZEB1 (zinc finger E-box binding homeobox 1)

Gene list: PMC7061838 F5
Study: PMC7061838
